# synaptic signaling by nitric oxide

Organism: Bos taurus
Source: Gene Ontology annotations
Aspect: biological process
Evidence codes: IEA electronic annotation

Cell-cell signaling to or from a synapse, mediated by nitric oxide.

Genes annotated directly (1):
- NOS1 (nitric oxide synthase 1): involved in, IEA

Identifier: GO:0099163
Parent terms: is a synaptic signaling
